FOXI2 (forkhead box I2)
Homo sapiens, ChEA3 tissue library, circulatory

Content: genes co-expressed with the factor in samples of this tissue

Co-expressed genes (300):
VAX1, SCGB2A2, PAK5, CRB2, SLC25A51P3, KHDRBS2, ARL6IP1P1, BUB1B-PAK6, RP11-40G16.1, SUMO1P2, SETP16, CTD-2325K12.1, RPL21P121, SETP9, CTD-2060C23.1, ZNF726, USP12PX, NPM1P11, RP11-428P16.3, RP11-613F7.1, RBMY2FP, AL590762.6, RP11-290L1.4, CBX1P1, RPL31P58,
CDC42P4, RAB39A, OSTCP1, NUTF2P2, CTD-2515H24.1, AC136616.1, SEC14L3, RP11-255B23.1, RP11-244N20.7, CTC-512J14.7, GPR61, CDC42P3, BMS1P9, GPX1P2, AL356289.1, AC009065.1, AC018463.4, FSCN1P1, RP11-8J23.1, APOF, MTND6P3, CLEC4C, BMS1P13, ZNF962P, RP11-43P5.1,
CYP4F62P, AGBL2, GLRA1, RPL7P20, SETP4, RP11-244J10.1, RP11-324H7.1, PAICSP1, DPPA2, PP2D1, TMEM150B, RAB6D, KNG1, RPS11P6, NBEAP1, PPP1R27, RP5-961K14.2, GCNT7, FAM9B, RPSAP26, RPL21P127, C20orf144, CTD-2290C23.2, AC083899.1, TERB2,
AC016582.2, ACTG1P21, CTD-3105H18.14, RP11-292B8.2, RP11-849F2.10, CDC27P1, ACTBP11, BMS1P11, RLIMP2, HNRNPKP3, TM4SF20, RP11-428G5.7, SLC10A1, TCAM1P, ACTBP9, MTND4P30, ACTBP7, FAM110B, ACTBP8, AC138517.6, C19orf67, ARL5C, RP11-730G20.2, ZNF90P3, AC004692.5,
ADARB2, USP29, RP11-350G24.2, CPHL1P, SIGLEC14, RP11-12M9.4, GOLGA6L6, CCNI2, AC069542.1, CDK7P1, OR1AB1P, RP11-365F18.3, AC002310.17, PRLHR, TUNAR, RP11-462B18.1, PCSK2, RP11-680E19.1, RP11-15H20.8, TAFA2, ESRRB, FERP1, RUNDC3B, LANCL3, ZFP2,
EIF5AL1, NCR1, AC069282.6, FAR2P1, LRRD1, RPS12P26, CTD-2192J16.17, LRTM3, OR7E162P, MTND1P10, KCNIP4, GSTZ1, OTUD6A, BOLA2P2, CEPT1, IL12B, RP11-451G4.2, MTCO1P53, CHST9, SLC24A2, POTEI, HSPB9, STX1B, RNF222, FFAR4,
AGBL3, ERICH3, TTC39C, GALNT9, RP1-190J20.2, CTD-2583A14.10, RP11-266I3.1, LRRC19, AC025335.1, AC008132.13, NANOGP1, ADH6, LRTM1, SHC1P2, TNFRSF13C, ACTBP2, DCAKD, RAP2B, HOATZ, LGI1, ZNF333, DLK2, METTL21EP, RP11-889L3.1, PPM1N,
CFAP107, LGSN, THAP10, TTLL2, NPAP1P2, MTFMT, AJAP1, HNF4A, LYPD5, ITPRIPL1, CYP8B1, ASXL3, ANKRD36BP1, PRSS8, WDR36, CTB-134H23.3, GRIN2A, NKX3-1, RPS13P2, ZNF285, RPS3AP46, PDGFA, RP11-24B13.2, PPP2R2C, CTC-543D15.1,
MSANTD1, RP11-358L22.2, PEX11A, RP11-354K4.1, AC006509.7, IQCK, RAG1, ARF6, ZNF99, SWSAP1, COA6, DCD, FAM124A, KLHL35, DNAJB7, SMPD3, BICDL2, PHF7, SLC60A2P1, CNDP1, CA13, BCL11A, TSPAN19, FGD5P1, IGHVII-20-3,
ARID3A, TBXA2R, PIM2, TUBAP2, GP2, C8orf44, NCMAP, UBTFL9, PNPO, PGBD5, RAD17P2, GPR157, TPTE2P6, PGCKA1, CDH17, GLB1L2, RP1-34L19.1, MYO15A, GAL, RP11-209M4.1, ADGRD2, CCT6B, TFR2, ABC13-47656900H15.1, CCDC158,
MOCS3, PRRT2, SLC35F1, UNGP1, ZDHHC8BP, RPL7P32, NOG, SULT1A1, BTN3A2, GBP1P1, EEF1AKMT3, RPL23AP87, CAPN12, RPS6KA6, LYSMD1, AC002429.5, NUFIP1P1, NHSL1, ANKS1B, CTD-2369P2.10, ODAPH, ARHGAP42P4, CFAP206, CNOT9, IZUMO1,
MLLT3, SPC24, APOOL, MEI4, CELF5, NUGGC, ARHGEF26, NUDT19, MEFV, EEF1A1P31, RP13-93L13.2, PDZD7, SYT16, PRORSD1P, ALG14, PLD5, GABBR2, MAGIX, CTD-2369P2.12, KB-1980E6.2, SLC25A48, TDRD12, TMEM169, CHST5, PCDHB11
